# Arts syndrome

Organism: Homo sapiens
Source: Enrichr library Rare Diseases AutoRIF ARCHS4 Predictions
Set type: genes associated with a disease
Resource: https://amp.pharm.mssm.edu/geneshot/

Genes (200):
SLC43A3, CCT5, WDR77, AK2, MYBBP1A, NPM3, TUFM, MCM7, EIF4A3, NUP205, AEN, ADRM1, PPIF, ANKIB1, DHFR, RNPS1, RFC3, VDAC1P11, CDC25A, VDAC1, NME2, RPL29, NOLC1, C1QBP, MRPL28,
TPX2, IFRD2, SAE1, FANCI, EIF6, PRELID1, TRMT1, NCAPH, EBNA1BP2, CDC42EP3P1, CDCA5, TK1, E2F1, MRPL37, APRT, PKMYT1, BTF3, NHP2, SHCBP1, ZNF593, MRPL11, UQCRFS1, FBL, NCAPG2, MARK2P8,
MTHFD1, HNRNPF, WDR5, RPL14, MRTO4, UHRF1, SPAG5, MCM5, GSTO1, ATAD3A, EIF5A, GNA15, MCM10, DDX21, EIF3B, RP11-1148O4.1, IMP4, GCNT2P1, RCC1, AATF, SIVA1, RRS1, DUT, CDCA7, POLD2,
MRPL15, PAICS, RAN, DKC1, EPOP, FPGS, TPM3, HNRNPAB, NME1, RCC2, YBX1, EXO1, AURKAIP1, EIF4H, SLBP, LRRC59, PSMG1, OFD1P17, TACC3, ASS1P5, TXN, HNRNPM, UBE2S, CCT7, PARP1,
CHAF1A, PFN1, TIMM23, PA2G4, SSNA1, CYC1, TRAP1, CCDC86, FEN1, STIP1, ALYREF, TRIP13, BRMS1, SNRPA, ILF2, PES1, CCT4, RBM17P2, HNRNPC, TFDP1, RBM42, CDC123, SF3B4, RANBP1, NAA50,
ATIC, MRPS34, PHB1, CCT8, MYBL2, OAZ1, CCNA2, ANP32B, PSME3, PPIA, SRM, PHB2, PSMA7, EXOSC5, ADISSP, PTBP1, SGCD, NSUN2, CCT6A, STK26, GLA, CENPU, MCM3, SZRD1, ETF1,
CDC20, STOML2, PCNA, KIFC1, SSRP1, SPHK1, TYMS, TRAV2, CHCHD2, MCM2, GRWD1, TOMM40, TCF19, PRMT1, ZC3H4, CICP19, SNRPB, RPS2P5, MCM4, TRIP10, LMNB1, MRPL12, RP11-420J11.1, CTPS1, ZWINT,
CCT3, DDX39A, PPAN, SNRPD3, XRCC6, GNPNAT1, CDC6, AHCY, RP11-747H7.1, MMP20, RP4-738P11.4, KARS1, PRPF19, NOP2, GMNN, RP11-298A10.1, HDAC1, CDC45, FARSA, POLD1, SERBP1, MDH2, MAN1A2P1, PPM1G, TUBB8P1
